# larval LT3/LT4 motor neuron

Organism: Drosophila melanogaster
Source: Alliance of Genome Resources curated wild-type expression

Larval motor neuron that develops from NB3-2 and innervates the lateral transverse muscles 3 and 4 via type Ib boutons (Landgraf et al., 1997; Schmid et al, 1999; Hoang and Chiba, 2001; Wang et al., 2022). It arborizes in the ipsilateral neuropil, and its axon fasciculates with the ipsilateral segmental nerve, innervating muscles of the same segment as its soma (Landgraf et al., 1997; Schmid et al, 1999; Hoang and Chiba, 2001).

Genes expressed here (1):
- B-H1 (BarH1): (third instar larval stage, in situ reporter) PMID:27427461

Identifier: FBbt:00110270
Synonyms: LT3/LT4 motor neuron; MN-LT4; MN23/24-Ib
Parent terms: is a larval NB3-2 segmental nerve primary motor neuron; is a type Ib motor neuron; is a larval external muscle motor neuron
